OSR1 (odd-skipped related transcription factor 1)
Homo sapiens, ChEA3 tissue library, brain

Content: genes co-expressed with the factor in samples of this tissue

Co-expressed genes (300):
TEX36, KRT38, RP1-85D24.2, CFL1P8, TREML4, RP11-373A6.1, PRODH2, IGFBP4, RP11-174E22.2, RP11-959F10.4, KRTAP4-11, NID2, KRTAP4-8, KRTAP17-1, AC037482.2, CHCHD2P3, CYLC1, RP11-69L16.6, ARMC10, RP11-48O20.5, RP11-123G9.1, CTD-2593A12.3, RP11-224P11.1, SMR3A, AC009784.4,
IGFBP1, TBC1D3P7, IGHV1OR15-1, RP11-294C11.4, TRBJ2-5, KRTAP1-4, RP11-616M22.10, RP11-360O19.1, SULT1D1P, AC010492.5, E2F6P4, OR7E130P, SYF2P1, DUX4L20, DUX4L22, DUX4L23, DUX4L24, KRTAP3-2, AC098817.5, TRBJ2-2, IGHVII-78-1, KRTAP4-7, RP11-754I20.1, HCG4P8, SLC25A15P1,
ELOCP30, MRGPRG, PIEZO1P1, LCN1P2, FAM8A5P, RP11-1033H12.3, DUX4L8, TRBJ2-3, RP11-160C18.4, KRTAP3-3, RP11-111E14.2, SNRPGP16, PSMA6P3, GS1-594A7.5, AC010492.4, AC024082.4, RP4-555N2.4, RP11-79C23.1, RP13-77O11.8, SSX15P, RP11-344N17.6, HLA-DRB9, RP11-447E20.1, RP1-172I22.1, GLRXP1,
MKNK2P1, NTF6B, AZU1P1, CTD-2008O4.1, RARRES2P8, RP11-776A13.2, RP5-891H21.1, CT476828.1, CT476828.10, CT476828.12, CT476828.13, CT476828.14, CT476828.16, CT476828.17, CT476828.18, CT476828.19, CT476828.2, CT476828.23, CT476828.24, CT476828.25, CT476828.3, CT476828.4, CT476828.6, CT476828.9, SMUG1P1,
OR9G4, CYCSP20, RP4-663N10.3, OR13Z2P, KRTAP19-2, RP11-510M2.8, RP5-1014O16.1, OR1M4P, KRTAP4-6, RP11-278I4.1, NPAP1P7, GNG5P1, AC024361.1, COTL1P2, RP11-554D15.2, AC007136.1, NIFKP7, USP9YP15, RP11-31A23.1, GU182352.4, CYCTP, RP11-758I14.2, COX6CP18, RP11-397D21.1, AC009237.13,
RP11-61D1.2, RP11-5P18.3, RP11-989E6.1, DEFB126, RP11-499P1.1, KRTAP2-4, RP11-23E10.5, RFPL4AP7, RP11-726G23.10, OR7E99P, KRTAP4-2, RP11-138A23.1, AC003958.6, RP3-354N19.1, KRTAP19-3, LL0YNC03-29C1.1, IGLV3-29, CTD-2057D4.2, RP11-113D6.3, TRBV22-1, AB019438.66, IGHV3-37, UNC93B7, TAF9P1, TAF9P2,
RP11-182J1.11, TRAJ60, CT47A10, CT47A2, CT47A3, CT47A4, CT47A5, CT47A8, CT47A9, RP11-357E16.1, RP5-1014O16.9, SLC25A47P1, FKBP1AP3, NANOGP3, IGHV3-19, GPM6BP1, GPM6BP2, RP5-1125M8.3, IGLV3-6, ZNF736P4Y, RARRES2P5, RP11-344G13.2, RP11-616M22.9, RP11-413N13.1, RP11-179A10.3,
RP11-359P14.3, OR2A41P, RPL9P15, TOMM22P3, RP11-344N17.2, RP11-57A19.6, KRTAP9-1, AC126407.1, IGHVII-43-1D, PTMAP6, RP11-406A20.5, RP5-862K6.4, RP11-796L2.1, RP3-431A14.4, RP11-646E18.3, RP5-1193P9.4, IGHV7-34-1, SNRPGP7, RP11-485B17.3, DNM1P49, KB-1410C5.4, RFPL4AP5, TRAJ42, RP11-473E1.1, LARP1BP3,
IGLV3-17, AF196972.10, MTND4P18, RP11-133L14.2, IGKV2D-19, RP11-864G5.8, RNF138P2, IGHEP1, LL22NC03-48A11.14, OR5H1, SEPTIN14P1, USP9YP12, RP11-564H18.1, IGHJ1P, AC005042.1, AC006499.9, AC008622.1, AC010518.2, AC011380.1, AC012363.1, AC016734.1, AC022210.1, AC026449.1, AC055866.1, AC063956.1,
AC063956.2, AC069499.1, AC073130.2, AC098784.1, AC104581.1, AC105009.1, AL135842.1, AL138751.1, AL158839.1, AL162426.1, AL356135.1, AP001888.1, CH17-184J24.5, CR759815.1, CR847794.1, CT476828.15, CT476828.7, CT476828.8, GU182339.12, GU182339.6, GU182343.5, GU182347.12, GU182352.6, GU182354.3, GU182354.5,
GU182358.3, IGHD1-1, IGHD1-14, IGHD1-20, IGHD1-26, IGHD1-7, IGHD1OR15-1A, IGHD1OR15-1B, IGHD2-15, IGHD2-2, IGHD2-21, IGHD2-8, IGHD3-16, IGHD3-22, IGHD3-3, IGHD3-9, IGHD4-11, IGHD4-17, IGHD4-23, IGHD4-4, IGHD4OR15-4A, IGHD4OR15-4B, IGHD5-12, IGHD5-18, IGHD5-24,
IGHD5-5, IGHD5OR15-5A, IGHD5OR15-5B, IGHD6-13, IGHD6-19, IGHD6-25, IGHD6-6, IGHD7-27, IGHVIII-22-2, MICG, NMTRS-TGA3-1, RP1-66C13.2, RP11-145M9.2, RP11-157B13.10, RP11-324E6.8, RP11-467N20.8, RP4-655C5.7, RP6-166C19.18, RP6-166C19.23, TEX28P1, TEX28P2, TRBD1, TRDD1, TRDD2, TRDD3
